# PMC8967035-pone.0262378.s009.xlsx-50 nM Ful down-ZR751

Organism: Homo sapiens
Source: Enrichr library Rummagene signatures
Set type: gene sets mined from supplementary tables of open-access papers
Resource: https://rummagene.com/

Labelled down (1659):
A4GALT, ABAT, ABCA1, ABCA12, ABCB9, ABCC12, ABCC2, ABCC3, ABCC5, ABCG1, ABHD11, ABHD17C, ABTB2, ACACB, ACKR3, ACOT6, ACOX2, ACSL3, ACSS1, ACTL10, ADAM15, ADAM19, ADAMTS1, ADAMTS15, ADCY6,
ADCY9, ADD3, ADGRF1, ADGRF4, ADGRG1, ADGRG6, ADGRL2, ADH1A, ADH1B, ADH1C, ADM, ADORA2A, ADORA2B, ADRA2A, ADSS2, AEN, AFAP1L2, AGR3, AGRN, AHDC1, AHNAK, AHR, AHRR, AJUBA, AKAP1,
AKR7A2, AKR7A3, AKR7L, AKT3, ALCAM, ALDH3B1, ALDH3B2, ALOX5, AMER1, AMIGO2, AMOT, AMOTL1, AMOTL2, AMZ1, ANGPTL4, ANK3, ANKRD13B, ANKRD22, ANKRD33B, ANKRD34A, ANKRD50, AOPEP, AP1S3, APBB2, APOBR,
APOL1, APOL2, APOL3, APOL4, APOL6, AQP3, AR, ARF6, ARFGEF3, ARHGAP10, ARHGAP12, ARHGAP24, ARHGAP27, ARHGAP29, ARHGAP30, ARHGAP32, ARHGAP35, ARHGAP40, ARHGAP8, ARHGEF10L, ARHGEF2, ARHGEF28, ARHGEF3, ARHGEF37, ARHGEF38,
ARHGEF6, ARID3A, ARID5A, ARID5B, ARL4A, ARL6IP5, ARRB1, ARRDC1, ASAP3, ASB13, ASIC2, ATOH8, ATOSA, ATP13A4, ATP13A5, ATP1B1, ATP2A3, ATP6V0A4, ATP8A1, ATP8B1, ATXN1, AUTS2, AVPI1, AWAT2, AXIN2,
B3GNT3, B3GNT8, B4GALNT2, B4GALNT3, B4GALT1, BAG1, BAG3, BAHCC1, BAIAP2L1, BAMBI, BANK1, BASP1, BATF, BBC3, BCAR1, BCAR3, BCAS1, BCL11B, BCL2, BCL2L1, BCL2L11, BCL3, BCL6, BCL9L, BCOR,
BDKRB2, BDNF, BEND3, BHLHE40, BHLHE41, BICDL2, BIK, BIRC3, BLK, BLNK, BMF, BMP3, BMP4, BMPR1B, BPIFA2, BRINP3, BTG1, BZW2, C1QTNF6, C2CD2, C2CD2L, C2CD4A, C2CD4D, C5AR1, C5AR2,
CA12, CA2, CA8, CAB39L, CABLES1, CACNA1H, CACNB3, CACNG4, CALHM2, CALML5, CAMK2N1, CAMKK1, CAMSAP3, CANT1, CAPN2, CAPN8, CAPN9, CARD10, CARD14, CASKIN2, CASP7, CASP8, CASTOR1, CASZ1, CBFA2T3,
CBLC, CBLN2, CBR3, CBX2, CBX4, CCDC120, CCDC125, CCDC152, CCDC170, CCDC178, CCDC6, CCDC85A, CCDC85C, CCDC88C, CCDC9B, CCL28, CCND1, CCNG2, CCNJL, CCNO, CCR1, CD14, CD24, CD36, CD55,
CDC25B, CDC42EP1, CDC42EP2, CDC42EP3, CDC42EP4, CDH1, CDH3, CDK6, CDKN1A, CDKN1B, CDR2L, CDV3, CDYL2, CEACAM1, CEACAM21, CEACAM5, CEACAM6, CEACAM7, CEBPA, CEBPB, CEBPD, CECR2, CELSR2, CEMIP2, CERK,
CFAP45, CFAP74, CFB, CGN, CHML, CHRM1, CHST15, CIITA, CISH, CITED2, CITED4, CLCF1, CLDN1, CLDN2, CLDN3, CLDN4, CLDN8, CLEC2D, CLEC3A, CLIC3, CLIC6, CLIP4, CLMN, CLN3, CLUH,
CMBL, CMPK2, CMTM8, CNN2, CNN3, CNNM1, CNOT12, CNTN3, COBL, COL4A2, COL4A3, COL9A2, COMT, COMTD1, CORO1A, CORO2A, CPEB1, CPEB2, CPT1A, CRACDL, CRACR2B, CREB3L1, CREB3L4, CRIM1, CRIP2,
CRISPLD2, CRYBG1, CRYBG2, CSGALNACT1, CSPG4, CSRNP1, CTAGE1, CTAGE15, CTAGE4, CTAGE6, CTAGE8, CTAGE9, CTBP2, CTDSP1, CTDSP2, CTDSPL, CUEDC1, CXCL12, CXCR4, CXXC4, CXXC5, CYB561, CYBRD1, CYP1A1, CYP1B1,
CYP2B6, CYP39A1, CYP4B1, CYRIA, CYRIB, CYS1, CYSRT1, DAB2, DACH1, DAGLA, DAPK1, DBN1, DBP, DCAF4, DCAF4L1, DCAF4L2, DCPH1, DDB2, DDC, DDI2, DDIT4, DDR1, DEGS1, DEGS2, DENND11,
DENND2D, DEPTOR, DGKD, DHCR24, DHRS2, DHRS3, DIO2, DKK1, DLG3, DLG5, DLL1, DLX1, DLX2, DMD, DMPK, DNAH11, DNMBP, DOCK2, DOCK4, DOCK5, DOK7, DOP1B, DRAM1, DSCAM, DSCAML1,
DSP, DTX4, DUSP14, DUSP16, DUSP4, DUSP5, DUSP8, E2F5, ECE1, EDA2R, EDARADD, EDN1, EDN2, EEF2K, EEIG1, EFEMP1, EFHD1, EFNA1, EFNA3, EFNA4, EFNA5, EFR3B, EGLN2, EGLN3, EGR3,
EHD1, EHD2, EHF, EID3, ELF1, ELF3, ELF5, ELL2, ELL3, ELOVL2, ELP2, EMP2, ENAH, ENC1, ENG, ENPP1, ENTPD6, EPAS1, EPB41L1, EPB41L5, EPHA2, EPHA4, EPHB3, EPHB4, EPN3,
EPPK1, EPS15, EPS8L1, EPS8L2, ERBB2, ERBB3, ERF, ERP27, ERRFI1, ESPN, ESR1, ESRP1, ESRP2, ESRRA, ESRRG, ETS2, ETV6, EVA1C, EXPH5, EXT1, EYA2, EZR, F12, F7, FADS1,
FAM107B, FAM110A, FAM110C, FAM13A, FAM167A, FAM174B, FAM184B, FAM20C, FAM241A, FAM53B, FASN, FBLN5, FBXL16, FBXO32, FBXW10, FBXW10B, FDFT1, FGD3, FGD6, FGFR2, FGFR4, FHDC1, FHL2, FHOD1, FJX1,
FLII, FLNB, FLRT3, FLT3, FMN1, FN1, FNBP1L, FNDC3B, FOSL2, FOXA1, FOXA3, FOXD4, FOXD4L1, FOXD4L3, FOXD4L4, FOXD4L5, FOXD4L6, FOXI1, FOXN3, FOXO6, FOXP1, FOXP4, FPGS, FRAT1, FRAT2,
FREM2, FRK, FRMD4A, FRMPD3, FSTL4, FUT8, FUT9, FZD4, GAB1, GAB2, GAB4, GABARAPL1, GABARAPL3, GADD45B, GADD45G, GALNT10, GALNT12, GALNT14, GALNT6, GALNT7, GAREM1, GAS2L1, GASK1B, GATA3, GBP1,
GBP2, GBP3, GCLC, GCNT1, GDF15, GGT6, GHR, GLIS2, GLUD1, GLUD2, GLUL, GLYATL3, GNA14, GNB1L, GNL3, GOLGA7B, GPAT3, GPD1L, GPR139, GPR141, GPR157, GPR158, GPR39, GPR68, GPR87,
GPRC5A, GPRC5C, GPRIN3, GPX2, GRAMD1A, GRAMD1B, GRB10, GRB7, GREB1, GREP1, GRHL1, GRHL2, GRHL3, GRIN2B, GRPR, GSDMC, GSE1, GSTA1, GSTA2, GSTA3, GSTA5, GTF2E1, GTF2IRD1, GUCY1A1, GUCY1A2,
GULP1, H3C13, H3C14, H3C15, H3C2, H4C1, H4C11, H4C12, H4C13, H4C14, H4C15, H4C16, H4C2, H4C3, H4C4, H4C5, H4C6, H4C8, H4C9, HCAR1, HDAC11, HDAC5, HDAC9, HEATR4, HEG1,
HERPUD1, HES1, HES7, HEY2, HGD, HID1, HILPDA, HIVEP1, HIVEP2, HIVEP3, HK1, HK2, HMGCS2, HMOX1, HNF4G, HOXC10, HOXC11, HOXC12, HOXC13, HOXC4, HOXC6, HOXC8, HR, HRH1, HS3ST3A1,
HS3ST3B1, HS3ST6, HSBP1L1, HSD11B2, HSD17B2, HSH2D, HSPA1L, HSPB8, HSPG2, HTR1D, ICAM5, ICOSLG, ID1, ID2, ID3, IER2, IER3, IER5L, IFIH1, IGF1R, IGF2BP2, IGFBP4, IGFBP5, IGSF3, IGSF9,
IKZF2, IL12A, IL17RE, IL18, IL1R1, IL20, IL20RA, IL27, IL4R, IL6R, IL6ST, IMPDH1, INAVA, INF2, INHBB, INPP4B, INPP5D, INPP5J, IQANK1, IQCE, IQCJ-SCHIP1, IRF1, IRF2, IRF2BP2, IRF2BPL,
IRS1, IRS2, IRX3, IRX5, IRX6, ISG20, ITGA2, ITGA5, ITGA6, ITGAL, ITGAM, ITGB4, ITGB5, ITGB6, ITGB7, ITPK1, ITPKC, ITPR1, ITPR2, ITPRIPL2, IVL, IYD, JADE2, JAG2, JARID2,
JAZF1, JDP2, JPH1, JPH3, JUNB, JUP, KALRN, KANTR, KAT6B, KCNC3, KCNE4, KCNF1, KCNH1, KCNJ11, KCNK1, KCNK2, KCNK5, KCNK6, KCNN4, KCNQ3, KCNS3, KCTD1, KCTD15, KCTD6, KDM2A,
KDM6B, KDM7A, KHNYN, KIAA0040, KIAA0319, KIAA0513, KIAA1217, KIAA1549, KIAA1671, KIF13B, KIF16B, KIF26B, KIF5C, KIFC3, KITLG, KL, KLF10, KLF11, KLF12, KLF13, KLF16, KLF3, KLF4, KLF5, KLF6,
KLF7, KLF9, KLHDC7A, KLHL13, KLHL38, KLK4, KLRG2, KMO, KMT5C, KREMEN2, KRT15, KRT16, KRT18, KRT19, KRT23, KRT4, KRT8, KRT80, KY, KYNU, LAD1, LAMA2, LAMA5, LARGE1, LASP1,
LBHD1, LCP1, LDAF1, LDLR, LDLRAD2, LDLRAD4, LENG9, LFNG, LGR4, LHFPL2, LHX1, LHX4, LIMK2, LIN7A, LIPH, LIPM, LITAF, LMCD1, LMNA, LMO3, LMO4, LMO7, LMTK3, LMX1B, LNX1,
LPAR1, LPAR3, LRATD1, LRATD2, LRFN4, LRIG1, LRP10, LRP8, LRRC31, LRRC52, LRRC56, LRRFIP1, LRRK2, LRRN2, LRTM2, LTBP3, LURAP1L, LYPD1, LYPD3, LYPD6, LYPD6B, LYZL1, LYZL2, LZTS2, MAB21L4,
MACC1, MACIR, MAFF, MAFK, MAGI1, MAGI3, MAML2, MAML3, MAP3K1, MAP3K14, MAP3K5, MAP7D1, MAPKAPK2, MARCKS, MARK1, MARVELD3, MAT2A, MB, MB21D2, MBNL2, MBOAT1, MBP, MCIDAS, MCTS2, MEAK7,
MECOM, MED13L, MEF2D, MET, METRNL, MFNG, MFSD2A, MGAM, MGAT4A, MGLL, MIA2, MID1, MID1IP1, MIDEAS, MIDN, MISP, MISP3, MLLT6, MLPH, MMP9, MMRN2, MNT, MOB3B, MPHOSPH6, MPP3,
MPP7, MPPED1, MPPED2, MPZL2, MREG, MROH6, MST1R, MSX2, MTA3, MTSS2, MTUS1, MUC5B, MYADM, MYB, MYCBPAP, MYCN, MYLIP, MYLK2, MYO10, MYO16, MYO1B, MYORG, MYPN, MYRFL, MZB1,
N4BP3, NACC2, NAIP, NAMPT, NANOG, NANOGP1, NANOGP8, NANOS1, NANS, NAV1, NBEAL2, NCCRP1, NCF4, NCMAP, NCOR2, NDRG1, NDST1, NEBL, NECTIN1, NECTIN2, NECTIN4, NEDD4L, NEDD9, NEK6, NEK8,
NFATC4, NFE2L2, NFIA, NFIB, NFKBIZ, NHERF1, NHERF2, NHS, NHSL1, NHSL3, NIBAN2, NINJ1, NKAIN1, NLRP2, NLRP7, NOD2, NOG, NOL3, NOL4L, NOP16, NOS1AP, NOTCH1, NOTCH3, NPEPPS, NPR3,
NPY5R, NR1D1, NR1D2, NR1H3, NR2F1, NR2F2, NR2F6, NR3C1, NR6A1, NRCAM, NREP, NRIP1, NRL, NRP1, NT5C2, NTN1, NTN4, NUAK2, NUDT4, NUMBL, NUPR1, NVL, NXNL2, NXPH3, NYNRIN,
OAS1, ODC1, OLR1, OPN3, OR1I1, OR2A5, OSBPL10, OSBPL7, OSGIN1, OSR2, OTOGL, OTOR, OVGP1, OVOL2, OXGR1, OXTR, P2RY2, P2RY6, PABPN1L, PACSIN3, PAK4, PALM2AKAP2, PALM3, PALMD, PANK3,
PAPSS2, PAQR4, PAQR7, PARD6B, PARP9, PATJ, PATZ1, PAWR, PAX9, PBX1, PCDH1, PCDH10, PCDH17, PCDH19, PCDH7, PCED1B, PCF11, PCMTD1, PDCD4, PDE10A, PDE4D, PDGFB, PDGFC, PDLIM5, PDZD2,
PDZRN3, PER1, PER2, PERM1, PEX11A, PFKFB3, PGM5, PGR, PGRMC2, PHEX, PHF20, PHF23, PHLDA1, PHLDA2, PHLDB1, PHLDB2, PHLPP1, PIK3C2B, PIK3IP1, PIK3R1, PIK3R3, PIM3, PITPNM1, PITPNM3, PITX1,
PKD1L2, PKIA, PKIB, PKP1, PKP3, PLA2G4F, PLCB4, PLCD3, PLCE1, PLCH1, PLCH2, PLEC, PLEKHA6, PLEKHA7, PLEKHF1, PLEKHF2, PLEKHG2, PLEKHG6, PLEKHH3, PLEKHN1, PLEKHS1, PLK2, PLLP, PLPP2, PLPP3,
PLXNA4, PLXNB1, PLXNB2, PLXND1, PMEPA1, POLR3C, POU2AF3, POU2F3, PPARGC1B, PPFIA3, PPFIBP2, PPL, PPM1H, PPP1R13L, PPP1R3B, PPP1R3D, PPP1R9B, PPP2R2C, PPP2R3A, PPP3CA, PPT1, PRAG1, PRDM6, PREX1, PRKCD,
PRKN, PRLR, PROB1, PRODH, PROSER2, PRR15, PRR15L, PRR5, PRRT1B, PRRT2, PRRT3, PRSS22, PRSS8, PRXL2B, PSAPL1, PSCA, PSD3, PSD4, PSG1, PSG3, PSG4, PSG6, PSG7, PSG8, PSG9,
PSTPIP2, PTAFR, PTCHD1, PTGES, PTK6, PTP4A2, PTPN12, PTPN13, PTPN14, PTPRH, PTPRJ, PTPRU, PUS10, PWWP2B, PXK, PXMP4, PXN, PYCARD, PYGM, QKI, RAB11FIP1, RAB11FIP4, RAB15, RAB17, RAB20,
RAB26, RAB27B, RAB30, RAB31, RAB3D, RAB40C, RAB43, RAB7B, RABEP1, RABL3, RAI1, RALGPS2, RAP1GAP, RAP2C, RAPGEF3, RAPGEF5, RAPGEF6, RAPGEFL1, RAPH1, RARA, RARG, RASA3, RASAL1, RASD2, RASEF,
RASGEF1A, RASSF10, RASSF3, RASSF7, RBBP8, RBBP8NL, RBM20, RBM24, RBM44, RBM47, RBPMS, RCAN1, RCAN3, RCC2, RDH13, REC8, REL, REPIN1, RERE, RERG, RETREG1, RFLNA, RFX5, RGL2, RGMB,
RGS16, RHBDF1, RHBDL2, RHOB, RHOBTB1, RHOBTB3, RHOH, RHOV, RHPN2, RHPN2P1, RIN1, RIN2, RIPOR1, RIPOR2, RIPOR3, RMND1, RMND5A, RND1, RND3, RNF103, RNF125, RNF128, RNF144B, RNF145, RNF152,
RNF207, RNF213, RNF222, RNF223, RNF39, RNF43, RNF44, RORC, RPS6KA5, RREB1, RRS1, RTKN, RTN4RL1, RTN4RL2, RUFY3, RUNX1, RXRA, S100A4, S1PR3, S1PR5, SACK1B, SACK1H, SAMD11, SAMD14, SAPCD2,
SASH1, SAT1, SATB1, SBK3, SBNO2, SCD, SCIN, SCNN1A, SCNN1G, SDC1, SDC4, SDR16C5, SECTM1, SELENBP1, SELENOP, SEMA3C, SEMA3E, SEMA3F, SEMA4C, SEMA7A, SERINC5, SERPINB2, SERPINE1, SERTAD2, SERTAD3,
SERTAD4, SETBP1, SFN, SGMS1, SGPP1, SH2D4A, SH3BP4, SH3BP5, SH3PXD2A, SH3RF1, SH3RF2, SH3TC1, SH3TC2, SHANK2, SHB, SHISA2, SHISA6, SHLD2, SHOC2, SHROOM2, SHROOM3, SIAH2, SIDT1, SIK3, SIPA1L3,
SIX4, SIX5, SKIL, SLC11A2, SLC16A3, SLC16A6, SLC1A2, SLC1A5, SLC22A23, SLC22A5, SLC25A18, SLC25A29, SLC29A2, SLC29A3, SLC2A1, SLC2A10, SLC2A14, SLC2A3, SLC2A4, SLC34A2, SLC35A1, SLC35D4, SLC38A1, SLC38A2, SLC40A1,
SLC41A2, SLC43A2, SLC44A2, SLC45A3, SLC4A8, SLC52A3, SLC5A6, SLC6A6, SLC6A9, SLC7A11, SLC7A2, SLC7A5, SLC7A6, SLC9A1, SLC9A2, SLCO4A1, SLFN5, SLITRK6, SMAD3, SMAD6, SMAD7, SMAGP, SMIM14, SMIM5, SMOC1,
SNAPC2, SNX24, SOCS2, SOCS3, SORBS2, SOSTDC1, SOX12, SOX13, SOX2, SOX4, SOX9, SP6, SPACA6, SPATA13, SPDEF, SPINT1, SPIRE2, SPNS2, SPOPL, SPRY1, SPSB1, SPTBN2, SPTLC2, SPTSSA, SPTSSB,
SQOR, SQSTM1, SRARP, SREBF1, SRGAP1, SRMS, SRXN1, SSH3, SSTR2, ST3GAL1, ST3GAL4, ST3GAL5, ST6GAL1, ST6GALNAC2, ST6GALNAC4, ST8SIA1, STARD10, STARD13, STARD4, STAT6, STC1, STC2, STEAP3, STEAP4, STK38L,
STMND1, STOM, STON1, STON1-GTF2A1L, STX3, SULT2B1, SUSD3, SUSD6, SYBU, SYDE2, SYNC, SYNGR3, SYT1, SYT12, SYT15, SYT15B, SYT16, SYT17, SYT7, SYTL1, SYTL2, SYTL3, SYTL5, TACC1, TACSTD2,
TANC2, TAOK3, TBATA, TBC1D2, TBC1D30, TBC1D4, TBC1D9, TBL1X, TBL1XR1, TBL1Y, TC2N, TCAF2, TCAF2C, TCEA3, TCF7L1, TCF7L2, TDO2, TEAD1, TEAD3, TEAD4, TENM2, TENT5A, TENT5B, TENT5C, TET3,
TEX35, TFAP2A, TFAP2B, TFAP2C, TFAP4, TGFB2, TGFB3, TGFBR2, TGFBR3, TGIF1, TGIF2, TGM1, TH, THBD, THBS1, THRA, THRB, THRSP, THSD7A, TINCR, TJP2, TJP3, TLCD1, TLE1, TLE3,
TLE6, TLL1, TM4SF1, TMC5, TMC6, TMC7, TMCC3, TMEM131L, TMEM132A, TMEM135, TMEM139, TMEM164, TMEM165, TMEM184A, TMEM184B, TMEM210, TMEM229B, TMEM265, TMEM267, TMEM268, TMEM37, TMEM40, TMEM45B, TMEM51, TMEM63A,
TMEM86A, TMPRSS13, TMPRSS2, TMPRSS3, TMTC1, TMTC2, TNFRSF12A, TNFRSF1A, TNFRSF21, TNFSF10, TNFSF15, TNIK, TNK2, TNNI2, TNRC18, TNS3, TNS4, TOB1, TOX3, TP53I11, TP53INP2, TP63, TPBG, TPCN1, TPD52L1,
TPO, TPRG1, TPRN, TRAF3IP2, TRAF4, TRAF5, TRERF1, TREX1, TRIB1, TRIB2, TRIB3, TRIL, TRIM14, TRIM16, TRIM16L, TRIM27, TRIM3, TRIM47, TRIM55, TRIM71, TRIM8, TRIM9, TRIML2, TRIP10, TRIP6,
TRPM4, TRPS1, TRPV6, TSC22D1, TSC22D3, TSKU, TSPAN12, TSPAN14, TSPAN15, TSPAN5, TSPAN9, TTC39A, TTC39C, TTC6, TTC7A, TTC9, TUFT1, TULP4, TXNRD1, UAP1L1, UBE2G1, UBE2QL1, UBL3, UBL4A, UBTD1,
UBTD2, UGCG, UNC13D, UNC5A, UNC5B, UNC5C, UPK2, USP25, USP3, USP53, UST, VASN, VASP, VAT1L, VAV3, VDR, VEGFA, VEGFC, VEPH1, VGLL1, VIPR1, VOPP1, VPS37B, VPS37C, VSIG10,
VTCN1, VWA2, VWA7, VWF, VXN, WFS1, WNT10B, WNT4, WNT5A, WNT6, WNT7B, WNT9A, WWC1, WWC2, WWP1, XBP1, XKRX, XYLT1, YAP1, YPEL3, ZBTB10, ZBTB2, ZBTB42, ZBTB7A, ZBTB7B,
ZBTB7C, ZC3H12A, ZC3H4, ZCCHC2, ZFAND5, ZFHX3, ZFP36L1, ZFP36L2, ZHX2, ZMAT4, ZMIZ1, ZNF217, ZNF296, ZNF385A, ZNF395, ZNF444, ZNF462, ZNF467, ZNF469, ZNF488, ZNF516, ZNF521, ZNF598, ZNF608, ZNF703,
ZNF704, ZNF710, ZNF750, ZNF827, ZNFX1, ZNRF1, ZNRF2, ZP2, ZSWIM4

Study: PMC8967035
